Chronic metabolic acidosis
Homo sapiens, Human Phenotype Ontology gene annotations

Longstanding metabolic acidosis.

Identifier: HP:0001996
Parent terms: is a Metabolic acidosis; is a Chronic acidosis

Genes with this phenotype in their diseases (1):
- GSS (glutathione synthetase): glutathione synthetase deficiency with 5-oxoprolinuria (OMIM:266130)
